GO term: L-methionine cycle
Species: Candidozyma auris
Database: Gene Ontology annotations
Description: A cyclic series of interconversions involving S-adenosyl-L-homocysteine, L-homocysteine, L-methionine and S-adenosyl-L-methionine (SAM). Couples utilization of the methyl group of SAM with recycling of the homocysteinyl group and regeneration of L-methionine.
Identifier: GO:0033353
Synonyms: activated methyl cycle; S-adenosylmethionine cycle; SAM cycle
Parent terms: is a L-methionine metabolic process; is a modified amino acid metabolic process; is a purine ribonucleoside metabolic process; is a S-adenosylmethionine metabolic process; is a homocysteine metabolic process
Aspect: biological process
Evidence codes: IEA electronic annotation

Genes annotated directly (2):
- CJI97_002332: acts upstream of or within, IEA
- CJI97_004595: acts upstream of or within, IEA
